GO term: chromosome passenger complex localization to spindle midzone
Species: Danio rerio
Database: Gene Ontology annotations
Description: A cellular protein complex localization that acts on a chromosome passenger complex; as a result, the complex is transported to, or maintained in, a specific location at the spindle midzone. A chromosome passenger complex is a protein complex that contains the BIR-domain-containing protein Survivin, Aurora B kinase, INCENP and Borealin, and coordinates various events based on its location to different structures during the course of mitosis. The spindle midzone is the area in the center of the spindle where the spindle microtubules from opposite poles overlap.
Identifier: GO:0035853
Synonyms: chromosomal passenger complex localization to spindle midzone; chromosome passenger complex localisation to spindle midzone; chromosome passenger complex localization to central spindle; chromosome passenger complex localization to spindle equator; CPC complex localization to spindle midzone; CPC localization to spindle midzone
Parent terms: is a protein-containing complex localization; is a protein localization to cytoskeleton
Aspect: biological process
Evidence codes: ISS sequence or structural similarity

Genes annotated directly (1):
- klhl21 (kelch like family member 21): involved in, ISS
